Organism: Mus musculus
Source: Enrichr library Allen Brain Atlas
Set type: genes expressed above or below the brain average in a brain structure
Resource: http://www.brain-map.org/

Up-regulated or higher (301):
Mas1 Tab2 Rrp15 Mbd3 Ubqln2 Tbc1d22a Plcl1 Rasl10a Slit3 Gramd2b Gpd2 Mrc1 Dbndd2 Ezh1 Zcchc7 Lrp6 Dip2c Ccdc85a Dusp4 Rpl18a Rnf114 Rhcg Pax3 Sipa1l3 Senp3
ZNF189 Tbc1d21 Cyp7b1 Mtmr1 Zbtb10 Sf3a3 Mrpl1 Pde4dip Vps45 Wipi1 Elp1 Klhl32 Sgsm2 Serpini2 Ube2d1 Rfx6 Chchd3 Kdm4c Tmem19 Net1 Gpha2 Zmat2 ZNF226 Ehd1 Shprh
Sec24d Mcoln1 Gpn1 Dgka Prox1 Ralgapa2 Epha7 Trim11 Dot1l Ippk Safb2 Gng10 Pias2 Gpc4 Tcf12 Fyco1 Slc25a42 Ccdc51 Sh3gl1 Adra2b Ccdc28b Srsf10 Ndufs4 Snrnp40 Fam114a2
Bptf Ythdc1 Vwf Kif13a Rras2 Sox14 Rnf19a Npr2 Ston1 St18 Nsa2 Ccbe1 Hebp1 Smarcd2 Psmc3 Med17 Dsp Mapk3 Slc7a11 Eya4 Pkia Cnot6 Krt81 Nop53 Cxxc1
Prdm5 Elmo2 Selenbp1 C11ORF95 Sars2 Nop58 Cry1 Crlf1 Spo11 Clvs2 Drd5 Nprl3 Add3 Tnf Lyst Acsf3 Iqgap2 Retsat Cyth1 Ccnl1 Plekha2 Ntf3 Rsl1d1 Tnfaip6 Mib2
Gabra5 CMTM2 Vgll2 Rptor Mphosph10 Arhgap12 Zbtb17 Ccdc47 Dcakd Spg21 Trpc6 Onecut1 Ints6 Tnfrsf25 Tanc1 Unc79 Fcrl1 D5Ertd579e Nell1 N4bp1 Slitrk3 Atl2 Rnase11 Slc66a2 Islr2
Reep2 Ybey Dpf3 Sycp1 Ddx41 Spock3 Htr4 Smarcad1 Dhx33 Agxt2 Slc7a14 C1ql2 Myom1 Nr3c2 Spink8 Carmil1 Cdc23 Mcm6 Nfia Hey1 Tcf7l2 Invs Kctd6 Tlcd2 Nxt2
Mecom Lmx1a Ciita Vps13c Unc5a Sin3b Chordc1 Sema5a Morn2 Mnt Dsg4 Mmd2 Arid1b Ly6d Plod2 Plbd2 Fabp4 Mvp Sp1 Med13 Bcl11b Phip Dcps Wipf2 Upk3b
Pelp1 Ehmt1 Nsun7 Laptm5 Med16 Slc25a34 Smarca5 Cxcl5 Fyn Pnkp Slc4a7 Wdfy1 Ttc4 Mpi Lrp1b Lrrtm4 Sys1 Zfpm2 Nup93 Sec11a Ganab Tomm6 C1ORF43 Mfsd1 Rprd1a
Lct Sestd1 OR7C2 ZNF566 Trit1 Dimt1 Bbs10 C19ORF18 Ppp4r2 Sntb2 Zfp512b Dusp7 Pcgf6 Atxn1 Ubxn1 Sh3bp5 Dlst Psma1 Abcc4 Gpr161 Nudt13 Rasal2 Serinc4 Slc29a4 Krt5
Ccar1 Ube2e2 She Clp1 Stxbp6 B4galt4 Taf1a Cbfb Tollip Plcg1 ZNF799 Or10p1 Ranbp6 Lingo2 Csf2ra Rcc2 Pprc1 Ccdc12 Gjb6 Zbtb20 Srek1 Pa2g4 Dcaf13 Rnf141 Klhl9
Gnaq Klf13 Ubqlnl C1ORF106 Sipa1l2 Ppfia2 Glis3 C15ORF27 Pef1 Faf2 Galnt17 Cnot3 Btn2a2 Smoc2 Arsj ZNF717 Rap2b Fbxo25 Tdo2 C2ORF43 Slc6a20b Anxa10 Fn1 Srrt Emg1
CCDC169-SOHLH2

Down-regulated or lower (300):
Abcd4, Abhd8, Acaca, Acacb, Acads, Acadsb, Ace, Ccr9, Acsm5, Adamts2, Adm, Agrp, Prg3, Aldh1a3, Aldh1l2, Alkbh1, Alpk2, Ankrd28, Aox1, Ap3s2, Arhgdig, Arl11, Arl4a, Atg12, Atg16l2,
Atp2b4, B3gnt7, Bace2, Bag2, Bahcc1, Bcat2, Bckdk, Bid, Birc2, Btk, Btn1a1, C10ORF10, C12ORF60, C14ORF180, C17ORF80, C1ORF68, C1ORF85, C4ORF50, C9ORF117, Cask, Caskin1, Cblc, Cbln4, Ccdc54, Ccdc78,
Ccdc83, Ccn4, Cd1d1, Cdc34, Cdca7, Cdx2, Cdyl2, Cenph, Cep70, Cfap263, Cfap68, Chst10, Cimap1a, Cish, Clcn6, Cldn9, Cnr2, Col24a1, Col9a1, Cpap, Creb3l3, Crh, Ctla4, Cxcl16, Cyp39a1,
D2hgdh, Dcdc2a, Dedd, Dhcr7, Dlx1, Crp, Dnajb4, Dnd1, Dpep3, Drc10, Dusp10, Eddm3b, Eif2b4, Eif4ebp3, Eloc, Enox2, Epm2a, Ethe1, Etnk2, Exog, Fads3, Fam124a, Fam162a, Fasl, Fdft1,
Fgd2, Fgf15, Fgl1, Foxa3, Frg1, Fuca2, Gabra6, Gask1a, Gbp7, Gcnt1, Gfi1b, Gng11, Gnmt, Gnpda2, Gpx3, Greb1l, Gsc, Gspt2, Gsta3, Gtf2a1, Gsr, Gys1, Haus8, Heatr6, Hlcs,
Hlx, Hmox1, Hoxb1, Hpcal1, Ido1, Ifit1, Impa2, Inhbc, Insig1, Insl6, Itgb3, Jaml, Kcne2, Kcnk13, KIAA0895, L2hgdh, Ldhd, Ldoc1, Lgals12, Lias, Lifr, Lig1, Lmna, Lmx1b, Lrrc14,
Ly6g5c, Macrod2, Map3k11, Mcrs1, Mef2b, Mest, Mid1, Mlxipl, Morn3, Mrpl32, Mrps12, MS4A6A, Msgn1, Mtap, Mthfd1l, Mybpc2, Myh14, Mylpf, Myo10, Myo1c, Naa16, Ncapg, Ndufaf1, Negr1, Niban1,
Nit2, Nkpd1, Nsdhl, Ntsr1, Nuak1, Nudt16, Nxph4, Nynrin, Odf2l, OR11L1, Os9, Osbpl1a, Osgin1, Pafah2, Paics, Panx1, Pag1, Pcdha6, Pcyt1b, Pex11b, Pex5, PIH1D3, Pkd2l2, Pla2g6, Plaat1,
Plbd1, Plce1, Plekhf2, Plk4, Pnma3, Pnpla2, Polr3c, Pou2af3, Ppcs, Ppp1r16a, Prkab1, Psen1, Ptgr2, Pth2r, Ptpn18, Rabl2, Rassf7, Rc3h1, Rfxank, Riox2, Rnaseh2c, Rnf115, Ropn1l, Rpp30, Rtl5,
Rusc2, Sack1h, Sav1, Scn4a, Scpep1, Sf3a1, Sh3bp5l, Shh, Sirt4, Slc16a4, Slc27a2, Slc33a1, Slc41a3, Slc45a2, Slc5a1, Slc5a7, Slc7a5, Slit2, Smc1b, Smtnl2, Snrnp27, Snrpd2, Snx8, Sox6, Sprr1a,
Spryd4, Srbd1, Ssr4, Sync, Syt4, Tap2, Tas2r146-ps1, TAS2R7, Tbrg4, Tbxas1, Terf1, Terf2ip, Tfe3, Timp1, Tipin, Tm6sf1, Tmem143, Tmem176a, Tmem192, Tmem232, Tmem240, Tmlhe, Tmprss11d, Tra2b, Trem1,
Trhr, Trim66, Trp53rkb, Tspan17, Ttll12, Ttll3, Tut1, Txn1, Ube2a, Ube2f, Ufsp1, Utrn, Vat1, Vpreb3, Vps72, Wee2, Yap1, Zbp1, Zbtb24, Zdhhc20, Zfp618, Zfp69, Zfp750, Zfp879, ZNF623

Gene set: Nucleus of the optic tract
